GO term: triglyceride homeostasis
Species: Arabidopsis thaliana
Database: Gene Ontology annotations
Description: Any process involved in the maintenance of an internal steady state of triglyceride within an organism or cell.
Identifier: GO:0070328
Synonyms: triacylglycerol homeostasis
Parent terms: is a acylglycerol homeostasis
Aspect: biological process
Evidence codes: IMP mutant phenotype

Genes annotated directly (1):
- AT4G24160 (alpha/beta-Hydrolases superfamily protein): acts upstream of or within, IMP PMID:20876112
